microRNA set: mir-96
Organism: Rattus norvegicus
Source: miEAA, miRBase Family precursor

microRNAs (1):
rno-mir-96
